Organism: Rattus norvegicus
Source: Gene Ontology annotations
Aspect: molecular function
Evidence codes: ISO sequence orthology

Shown not to apply (1):
- Amdhd2 (amidohydrolase domain containing 2): enables, ISO

GO term: N-acetylgalactosamine-6-phosphate deacetylase activity
Catalysis of the reaction: H2O + N-acetyl-D-galactosamine 6-phosphate = acetate + D-galactosamine 6-phosphate.
Identifier: GO:0047419
Parent terms: is a hydrolase activity, acting on carbon-nitrogen (but not peptide) bonds, in linear amides; is a deacetylase activity
